Set: coated vesicle membrane
Species: Homo sapiens
Database: Harmonizome dataset COMPARTMENTS Text-mining Protein Localization Evidence Scores
Description: The lipid bilayer surrounding a coated vesicle. (Gene Ontology, GO_0030662)
Set type: cellular component
Association: protein-cellular component associations from automated text-mining of biomedical literature
Measurement: association by text-mining

Genes (407):
ARF1 MYO1G AKAP13 ARHGAP45 COPE HAS1 COPB2 KRT38 HLA-A CDKN2A SYP ARFGAP2 SNAP91 SEC13 ARF3 COPA AP2B1 KRT37 NSF SAR1A AP1M2 RAB1B RAP2B KRT36 VAPA
AP2M1 SEC24B ARF4 SYT1 STON2 ARFGAP3 SEC24D GOLPH3 DNAJC6 SYN1 SYNPR SEC24C ADORA3 COPB1 ARHGAP23 RAB3A HLA-C COPG2 COPZ2 ARHGAP20 ARHGAP25 ARHGAP12 ARHGAP19 UGT2B17 CYTH1
ANXA4 EPS15 BATF2 LMAN1 TF TGOLN2 ARHGAP22 SUPT20H ARHGAP9 ARF5 PRDM11 AMPH ATP6AP1 SRGAP1 ARFIP1 AGAP1 MGAM TMED2 TMED10 COPZ1 HSPA8 ARF6 ARHGAP6 ODAPH ARHGAP26
GMIP SLC35F1 A2M CORO7 TFAP2A STPG1 HIP1 RCAN1 ASAP1 KDELR1 RAB2A NAV2 SEC24A ZNRF2 CHN1 KCNK3 SLC30A3 ST8SIA5 ARHGAP27 ABCA7 AP1G1 PACSIN3 GAK SRGAP3 SCYL1
ZNRF1 ARHGAP21 PLD1 PEX11B ARHGAP15 ARHGAP24 EPN1 SYT2 ARHGAP17 TFRC IGLV1-50 AP3B2 ARHGAP5 CD4 RHOU DHX9 ARCN1 SEH1L SEC31B AAK1 NUP85 WDR72 RABEP1 CDC42 ARHGAP4
SEC23A SV2A GPR15 HAL PIK3R1 RAB1A ADAR PIK3R2 SLC32A1 SSR1 ERVW-1 MAFG VAMP2 RAB3C HBA1 LMAN2 HBA2 NCDN PLIN3 AP1B1 CST3 DNAH8 SYN3 PI4KA ARHGAP10
MIDN SLC6A4 MIA2 STARD8 NUP107 DRD3 CHN2 PGRMC1 AZIN1 TRAC DAB2 CAPN8 KCNK9 HSPA4 KLHL12 AHRR RAB3D HLA-B PICALM ABCB11 NUP133 SLC18A3 RAB15 LDLRAP1 DHX36
RAB13 PDE4C GLB1 GSTA2 FURIN GCNT1 SLC9B2 HERC1 SNAPIN CSTA WDR36 RACGAP1 ST8SIA6 RBBP7 DNAJA2 NUP37 KLB ARAP1 HELB DENND1A ARRB1 VAMP1 FIG4 CERS2 KRT32
ABAT SLC20A1 OCRL GGA1 SCNN1G ADRB2 KLC2 DBN1 KRT35 NECAP1 ST6GAL1 SNAP25 SYNJ1 KIF13A COPG1 GSTA3 CDK13 PDZK1 SYN2 GSTA4 FLNB GSTA1 PDGFB SRC GSTM1
TXNDC17 FOXG1 RDH5 ACE MIA3 ATP12A AP2S1 ATP4A SCG2 NTS TPRG1L ARHGAP18 RAB10 VAMP3 NUP153 SIGLEC7 LY9 DDX56 SSR2 AP1S1 PRB3 RACK1 PDCD6IP UTY AP1AR
GP2 ADORA2B MAFF RAB12 STX5 SPAM1 APBA3 SSX2IP RFK SYNRG NAPG ARFRP1 GCM2 EDF1 TSPAN7 RAB5A KLC3 SLC2A8 SLC2A12 SEC31A PREB ST8SIA4 ULBP2 CD207 KRT75
RD3 BOLL BCL2A1 C19orf48P MAF HPCA KRT31 HYAL1 SOS1 CTSH DDX1 PIP5K1C NTSR1 CDK20 CD80 HLA-DMA VAMP7 STX17 MAP9 PNPLA2 BET1 SCFD1 TRIM32 RGS19 CD59
DBNL PMP2 BICD2 AP1M1 GOSR2 PPAN TAP1 TECR PIP4K2A RPL19 GADD45A GSAP DVL2 HLA-DQB1 ARHGAP1 MAFB PDE4B PCLO NEUROG1 KIF5C RPS13 GOLGA3 TAPBP RTN1 ITGA2
DMRT1 SCG3 SLC25A17 CABIN1 SPINT1 ST8SIA2 TFIP11 RAB6A PLIN2 KRT83 NDN ALB HLA-DRB1 CAT GLA CDK5R1 MRM2 OSGEP DRD4 CYP1A2 CAND1 HPD GGA3 RER1 CTSL
GCNT4 SCARF1 PGAM2 NT5C1A DDIT3 NCS1 KCNJ4 MRS2 GCDH SREBF2 SH3GL2 SYBU TARP FYB1 PDE4D RASD1 TFR2 IL4R CD19 CANX BICD1 CCNE1 CTSB DNM3 FOXL2
BPGM PGAM1 HIP1R ERP29 SLPI PER3 KLRC3 IL2 TRPV4 SYPL1 GCNT2 PEX3 TPPP AQP6 GAD2 SLC25A3 STX6 NPEPPS M6PR SCAP SH2D1A PCSK6 MSMB PLCB1 C4A
HCFC1 DNM1 RHO SLC17A7 SORL1 AMPD2 KCNJ3
